# IMP biosynthetic process

Organism: Candida albicans SC5314
Source: Gene Ontology annotations
Aspect: biological process
Evidence codes: IBA biological aspect of ancestor; IEA electronic annotation

The chemical reactions and pathways resulting in the formation of IMP, inosine monophosphate.

Genes annotated directly (2):
- ADE17 (bifunctional phosphoribosylaminoimidazolecarboxamide formyltransferase/IMP cyclohydrolase): acts upstream of or within, IEA
- CAALFM_C203360WA (AMP deaminase): involved in, IBA

Further genes annotated to more specific terms (6):
ADE5,7, ADE1, ADE6, ADE2, ADE8, HPT1

Identifier: GO:0006188
Synonyms: IMP anabolism; IMP biosynthesis; IMP formation; IMP synthesis
Parent terms: is a purine ribonucleotide biosynthetic process; is a purine ribonucleoside monophosphate biosynthetic process; is a IMP metabolic process
Child terms with annotated genes: 'de novo' IMP biosynthetic process (6); IMP salvage (2)
